# ATP-dependent activity, acting on RNA

Organism: Escherichia coli K-12
Source: Gene Ontology annotations
Aspect: molecular function
Evidence codes: IDA direct assay; IEA electronic annotation

Catalysis of the reaction: ATP + H2O = ADP + phosphate; this reaction requires the presence of RNA, and it drives another reaction.

Genes annotated directly (2):
- rho (transcription termination factor Rho): enables, IEA
- srmB (ATP-dependent RNA helicase SrmB): enables, IDA PMID:19393667; IDA PMID:2461520

Further genes annotated to more specific terms (10):
- dinG (ATP-dependent DNA helicase DinG)
- hrpA (ATP-dependent 3'->5' RNA helicase HrpA)
- rhlB (ATP-dependent RNA helicase RhlB)
- lhr (ATP-dependent helicase Lhr)
- rhlE (ATP-dependent RNA helicase RhlE)
- dbpA (ATP-dependent RNA helicase DbpA)
- rnr (RNase R)
- cas3 (CRISPR-associated endonuclease/helicase Cas3)
- deaD (ATP-dependent RNA helicase DeaD)
- hrpB (RNA-dependent NTPase HrpB)

Identifier: GO:0008186
Synonyms: ATPase activity, acting on RNA; ATPase, acting on RNA; RNA-dependent adenosinetriphosphatase activity; RNA-dependent ATPase activity
Parent terms: is a ATP-dependent activity
Child terms with annotated genes: RNA helicase activity (9); DNA/RNA helicase activity (4); RNA translocase activity (1)
